Organism: Danio rerio
Source: Gene Ontology annotations
Aspect: biological process
Evidence codes: ISS sequence or structural similarity

Genes annotated directly (1):
- cyfip1 (cytoplasmic FMR1 interacting protein 1): involved in, ISS

Further genes annotated to more specific terms (1):
aif1l

GO term: ruffle organization
A process that is carried out at the cellular level which results in the assembly, arrangement of constituent parts, or disassembly of a ruffle, a projection at the leading edge of a crawling cell.
Identifier: GO:0031529
Synonyms: ruffle organisation
Parent terms: is a plasma membrane bounded cell projection organization
Child terms with annotated genes: ruffle assembly (1)
